Micrurus frontalis: curated Gene Ontology annotations
Source: UniProt-GOA
Evidence codes: EXP inferred from experiment

extracellular region (cellular component, GO:0005576)
- P86421 (Frontoxin II): located in, EXP PMID:20331995
- P86422 (Frontoxin III): located in, EXP PMID:20331995
- P86420 (Frontoxin I): located in, EXP PMID:9278969
- P86424 (Frontoxin V): located in, EXP PMID:20331995
- P86423 (Frontoxin IV): located in, EXP PMID:20331995
- P86425 (Frontoxin VI): located in, EXP PMID:20331995
